# AAGUGGA

Organism: Gallus gallus
Source: miEAA, miRBase Seed family mature

microRNAs (1):
gga-miR-12230-5p
